Transcription factor: TFAP4 (transcription factor AP-4) (part 7 of 7)
Species: Homo sapiens
Database: UniBind robust binding sites
Method: ChIP-seq peaks with a well-placed motif match, within 1000 bases of a transcription start site; from most of the collection's experiments

Genes with a site, most supported first, continued:
ENSG00000250343, DPYSL3, JAKMIP2, FBXO38, ENSG00000247199, ABLIM3, MIR145, MIR378A, SLC26A2, HMGXB3, TIGD6, ENSG00000241907, CDX1, ARSI, ENSG00000286331, ENSG00000254333, ENSG00000253852, SMIM3, ZNF300, ENSG00000289970, ANXA6, AC008641.1, CCDC69, G3BP1, LOC100652758,
LINC01933, GALNT10, SAP30L, SAP30L-AS1, MRPL22, CYFIP2, ENSG00000253653, SOX30, C5orf52, THG1L, CLINT1, ENSG00000244331, AC025437.5, RNF145, AC134043.2, LINC01932, UBLCP1, ENSG00000288764, ADRA1B, ENSG00000270612, C1QTNF2, PTTG1, ATP10B, AC011363.1, GABRB2,
GABRG2, CCNG1, ENSG00000254186, AC010291.1, ENSG00000224012, FBLL1, ENSG00000248222, ENSG00000279752, SPDL1, FOXI1, LCP2, KCNIP1, NPM1, AC011410.1, STK10, SH3PXD2B, ENSG00000253445, ENSG00000213386, DUSP1, ENSG00000289170, ERGIC1, RPL26L1, RPL26L1-AS1, NKX2-5, BOD1,
C5orf47, ENSG00000251670, MIR4634, DRD1, ENSG00000270839, THOC3, SIMC1, KIAA1191, NOP16, HIGD2A, ENSG00000280139, SNCB, EIF4E1B, TSPAN17, UNC5A, FGFR4, RAB24, PRELID1, LMAN2, ENSG00000246334, ENSG00000279821, PDLIM7, DOK3, ENSG00000246596, ENSG00000290968,
AC106795.3, CCDC86P2, ZFP2, ZNF879, ADAMTS2, CANX, HMGB3P22, LTC4S, RNF130, MAPK9-DT, ENSG00000280161, BTNL8, BTNL3, LINC01962, ENSG00000250222, TRIM7, AC008443.9, TRIM41, MIR4638, ENSG00000233937, DUSP22, ENSG00000287265, EXOC2, ENSG00000271727, AL357054.4,
FOXQ1, ENSG00000218027, FOXC1, AL031768.1, AL359852.2, LINC01600, LINC02521, MYLK4, SERPINB1, SERPINB9, LINC01011, ENSG00000232654, TUBB2A, SLC22A23, ENSG00000270504, FAM50B, PRP4K, AL138831.1, ENSG00000260239, CDYL, CDYL-AS1, LYRM4-AS1, FARS2, LYRM4, FARS2-AS2,
NRN1, AL031123.2, LOC105374901, AL031123.5, AL136361.1, ENSG00000288860, RREB1, ENSG00000238221, SSR1, DSP, DSP-AS1, TXNDC5, ENSG00000217746, BLOC1S5, BLOC1S5-TXNDC5, ENSG00000285216, AL138885.2, AL138885.3, TMEM14B, TMEM14B-DT, ENSG00000272162, SYCP2L, ELOVL2, ELOVL2-AS1, AL139807.1,
NEDD9, AL008729.2, ENSG00000237786, NOL7, ENSG00000261071, RANBP9, RNF182, CD83, AL353152.2, JARID2, ENSG00000271888, MYLIP, STMND1, RBM24, ENSG00000287559, ENSG00000288812, RPS12P12, ID4, MBOAT1, ENSG00000289981, E2F3, AL031767.1, LOC105374971, NRSN1, MRS2,
KIAA0319, LINC02828, AL133268.2, CMAHP, SLC17A4, H3C1, H4C1, H3C2, H1-2, H4C3, H1-4, ENSG00000217159, H3C4, H2AC7, H2BC7, ENSG00000282988, H2BC8, H2AC8, H1-3, H2BC9, H3C7, H3C9P, BTN2A2, BTN2A1, ENSG00000290055,
LINC00240, GUSBP2, H2BC12, MIR3143, H2AC12, AL021918.3, H3C10, H2BC14, H2AC14, H4C11, H4C12, H2BC15, H2AC15, H2AC16, H3C11, OR2W2P, ZNF165, AL121944.1, AL358933.1, ZSCAN16-AS1, ZKSCAN8, ENSG00000176933, ZSCAN23, ENSG00000286819, Z98745.2,
SCAND3, SCAND3-AS1, LINC00533, ENSG00000225173, HCG15, AL662791.1, OR2P1P, OR2I1, HLA-F-AS1, ENSG00000227758, ENSG00000273340, AL645939.4, AL645939.5, HLA-H, ENSG00000230521, POLR1H, POLR1HASP, ENSG00000278773, PPP1R11, RNF39, TRIM31, TRIM15, TRIM26, TRIM39, HCG18,
ENSG00000270604, ENSG00000229068, HLA-E, LINC02569, PRR3, GNL1, MRPS18B, ATAT1, C6orf136, PPP1R18, NRM, MDC1, TUBB, IER3, HCG20, LINC00243, ENSG00000237775, DDR1, GTF2H4, ENSG00000288473, VARS2, SFTA2, ENSG00000233529, PSORS1C1, TCF19,
CCHCR1, POU5F1, HCG27, AL662844.4, ENSG00000255899, MICA, ENSG00000288587, MICB, MICB-DT, DDX39B, DDX39B-AS1, NFKBIL1, ATP6V1G2, ATP6V1G2-DDX39B, PRRC2A, ENSG00000289375, SNORA38, ENSG00000291302, APOM, BAG6, C6orf47, CSNK2B, GPANK1, ENSG00000263020, LY6G5C,
DDAH2, MSH5, CLIC1, MSH5-SAPCD1, VARS1, LSM2, HSPA1B, ENSG00000289829, SNORD48, SNHG32, NEU1, ZBTB12, SKIC2, NELFE, WHR1, DXO, ENSG00000286974, ATF6B, PPT2, PPT2-EGFL8, LOC100507547, ENSG00000285085, AGPAT1, PBX2, GPSM3,
HLA-DQB1-AS1, PSMB8-AS1, PSMB8, PSMB9, TAP1, HLA-DMA, ENSG00000248993, BRD2, AL645941.3, SLC39A7, RNY4P10, RXRB, HSD17B8, MIR219A1, RING1, ENSG00000288751, PFDN6, WDR46, TAPBP, ZBTB22, DAXX, CUTA, SYNGAP1, UQCC2, GRM4,
KRT18P9, HMGA1, ENSG00000288879, PACSIN1, SPDEF, RPL7P25, ILRUN, ILRUN-AS1, SNRPC, BLTP3A, ANKS1A, ZNF76, DEF6, FANCE, RPL10A, MIR7111, TEAD3, ENSG00000288747, CLPSL2, CLPS, LHFPL5, MAPK14, MAPK13, BRPF3, ENSG00000246982,
ETV7, ENSG00000224666, KCTD20, PXT1, STK38, RAB44, CPNE5, ENSG00000285888, PPIL1, ENSG00000204110, MDGA1, RNVU1-33, BTBD9, SAYSD1, KIF6, RPL23P6, TUBBP9, UNC5CL, NFYA, OARD1, TREML2, NCR2, MDFI, ENSG00000124593, PRICKLE4,
TOMM6, ENSG00000223946, MRPS10, BICRAL, PEX39, CUL9, TTBK1, ENSG00000220614, ZNF318, ENSG00000287055, DLK2, TJAP1, POLR1C, LRRC73, YIPF3, GTPBP2, AL136131.3, SLC35B2, NFKBIE, RUNX2, ENSG00000271857, CLIC5, RCAN2, RCAN2-DT, CD2AP,
ENSG00000270761, ADGRF4, CENPQ, MMUT, C6orf141, ENSG00000225613, TRAM2, TRAM2-AS1, ENSG00000216775, LOC730101, GSTA4, RN7SK, CILK1, ENSG00000218261, GCLC, KILH, LINC01564, LRRC1, TINAG, HMGCLL1, ENSG00000220725, COL21A1, ENSG00000231441, KIAA1586, BAG2,
ENSG00000226803, RAB23, LINC00680, LOC101927293, ENSG00000283352, ENSG00000218617, ENSG00000289911, SCAT8, EYS, ADGRB3, ENSG00000230910, LOC127898563, FAM135A, FAM135A-AS1, SDHAF4, SMAP1, B3GAT2, ENSG00000219575, RPS6P8, CGAS, MTO1, CD109, CD109-AS1, COX7A2, LOC124901509,
SENP6, MYO6, HTR1B, ENSG00000279659, ELOVL4, LOC124901351, TTK, AL359715.1, ENSG00000279022, UBE3D, DOP1A, PGM3, RWDD2A, ME1, PRSS35, MRAP2, TBX18, LINC02535, NT5E, SNHG5, ZNF292, LOC124901355, ENSG00000213204, CFAP206, ORC3,
RARS2, SRSF12, PM20D2, PM20D2-AS1, RRAGD, ANKRD6, MDN1, CASP8AP2, BACH2, ENSG00000260271, UFL1, ENSG00000233797, GPR63, NDUFAF4, KLHL32, COQ3, ASCC3, ENSG00000260000, GRIK2, LOC105377918, POPDC1, POPDC1-AS1, POPDC3, RPL35P3, PREP,
ENSG00000286084, PRDM1, ATG5, RNU6-117P, PDSS2, RPL23AP50, ENSG00000272476, ENSG00000287044, MICAL1, ZBTB24, ZBTB24-DT, ENSG00000286691, WASF1, CDC40, ENSG00000287268, DDO, SLC22A16, LOC105377940, SLC16A10, SLC60A2, SLC60A2-DT, TRAF3IP2, FYN, FYN-DT, CCN6,
LAMA4, MROCKI, HDAC2, HS3ST5, LINC02534, FRK, AL050331.2, TSPYL4, ZUP1, VGLL2, ENSG00000287253, DCBLD1, SLC35F1, ASF1A, FAM184A, HSF2, SERINC1, ENSG00000279114, CLVS2, AL591428.1, ENSG00000285691, RNF217, RNF217-AS1, HDDC2, HEY2,
RNF146, AL034349.1, PTPRK, ENSG00000289190, L3MBTL3, SAMD3, TMEM200A, AKAP7, MIR548H5, ENPP1, CCN2, EEF1A1P36, MOXD1, VNN1, VNN3P, SLC18B1, ENSG00000223586, MYB, LOC124901407, AHI1, AHI1-DT, MTFR2, LOC124901408, MAP3K5, SLC35D3,
AL135902.2, IL20RA, IFNGR1, ENSG00000230533, ARFGEF3, NHSL1, LOC124900217, ECT2L, HECA, LOC102723690, ENSG00000234147, ENSG00000236822, ADGRG6, HIVEP2, ENSG00000232618, ENSG00000229017, AIG1, PHACTR2, PLAGL1, LOC100131041, EPM2A, AL023806.1, ADGB, ENSG00000289851, STXBP5,
SASH1, TAB2, NUP43, LRP11, RAET1E-AS1, ENSG00000285991, RAET1G, ULBP2, RAET1K, ULBP3, PPP1R14C, IYD, MTHFD1L, DCPH1, RMND1, AL078582.1, MTRF1L, RGS17, SCAF8, LOC115308161, TMEM242, ENSG00000271040, ZDHHC14, AL117344.2, SNX9,
SNX9-AS1, SERAC1, GTF2H5, LOC124901447, TMEM181, DYNLT1, AL627422.2, FNDC1, FNDC1-AS1, SOD2, RNU4ATAC18P, IGF2R, AL109933.5, PACRG, PRKN, QKI, ENSG00000270419, AL133538.1, RNU6-730P, AL590302.1, AL627443.3, PRR18, MPC1, RAMACL, CEP43,
Z94721.1, ENSG00000272980, Z94721.3, AL353747.2, ENSG00000287594, ENSG00000289838, ENSG00000146521, LOC441179, AL009178.3, AFDN, LINC01558, FRMD1, DACT2, ENSG00000226445, THBS2, AL135910.1, PHF10, AL354892.1, AL354892.2, ERMARD, DYNLT2, LINC00574, AL049612.1, AL603783.1, LOC102724511,
LOC105378153, DLL1, FAM120B, TBP, FAM157D, AC093627.7, FAM20C, LOC442497, DNAAF5, SUN1, ADAP1, AC073957.2, GPER1, CHLSN, MICALL2, ENSG00000205971, MAD1L1, NUDT1, MRM2, ENSG00000286192, GRIFIN, MIR4648, IQCE, LOC107986760, ENSG00000288792,
TTYH3, AMZ1, RN7SKP130, SDK1, RADIL, RNF216P1, WIPI2, ENSG00000188365, AC093620.1, ENSG00000273084, MIR589, ACTB, AC006483.2, RNF216, AIMP2, PMS2, CYTH3, DAGLB, ZDHHC4, ZNF12, CCZ1B, C1GALT1, AC004948.1, GLCCI1, NXPH1,
VWDE, SCIN, LOC107986768, AGMO, SOSTDC1, ANKMY2, BZW2, AC073333.1, AGR3, BRWD1P3, AHR, LOC101927609, ENSG00000283321, SNORA63, HDAC9, TWIST1, AC003986.3, POLR1F, ENSG00000231525, SP4, ENSG00000290069, DNAH11, ENSG00000105889, TOMM7, ENSG00000286703,
HYCC1, ENSG00000234800, PALS2, GSDME, ENSG00000290025, ENSG00000290106, ENSG00000288962, CBX3, HNRNPA2B1, SNX10-AS1, LINC03095, HOXA1, HOTAIRM1, ENSG00000276528, HOXA6, HOXA-AS3, HOXA7, HOXA10, HOXA10-HOXA9, ENSG00000278020, HOXA13, ENSG00000243766, ENSG00000276609, EVX1, EVX1-AS,
CCDC86P1, AC004593.2, ENSG00000235669, PRR15, ENSG00000223813, WIPF3, ENSG00000227014, SCRN1, PLEKHA8, MTURN, LOC105375216, NOD1, ENSG00000281039, AQP1, AC018637.1, AVL9, ENSG00000237004, KBTBD2, RP9P, FKBP9, BBS9, RP9, NPSR1, ENSG00000235379, TBX20,
ENSG00000289335, LINC03013, ENSG00000270889, EEPD1, RPS10P14, GPR141, ENSG00000290149, ENSG00000231916, ENSG00000226212, TRGV5P, TRGV1, POU6F2-AS1, LOC100422519, ENSG00000233225, CDK13, ENSG00000259826, ENSG00000248711, INHBA, GLI3, AC010132.1, C7orf25, PSMA2, MRPL32, ENSG00000256646, RNU6-575P,
STK17A, BLVRA, MRPS24, PGAM2, AC017116.1, MIR6838, YKT6, CAMK2B, ENSG00000279853, NUDCD3, PPIA, H2AZ2-DT, AC004854.2, RAMP3, ENSG00000289251, SEPTIN7P2, ENSG00000291208, IGFBP3, ENSG00000224547, AC004870.4, ENSG00000242552, HUS1, C7orf57, ENSG00000285536, IKZF1,
FIGNL1, ENSG00000290114, DDC-AS1, GRB10, VSTM2A, ENSG00000218586, LANCL2, VOPP1, ENSG00000223475, AC099681.2, PHKG1, LINC02848, AC092634.4, ENSG00000227910, ENSG00000287588, ENSG00000228014, ZNF680, ZNF138, AC073210.3, ENSG00000239985, CCT6A3P, ENSG00000282381, CCT6P1, LINC03006, CCT6A2P,
ENSG00000272693, ASL, TPST1, LINC00174, LINC03011, ENSG00000179342, LOC100996437, ENSG00000289177, GTF2IRD1P1, RPL31P38, TMEM248, ENSG00000233383, ENSG00000291153, PMS2P4, CT66, ENSG00000270694, POM121, AC211476.2, GTF2IP4, SPDYE10, NSUN5, FZD9, TBL2, STX1A, LAT2,
RFC2, GTF2IRD1, ENSG00000279005, GTF2I, CASTOR2, GTF2IRD2B, POM121C, ENSG00000242073, PMS2P3, RHBDD2, ENSG00000235090, ENSG00000290729, SRRM3, YWHAG, UPK3B, POMZP3, FGL2, GSAP, ENSG00000273341, ENSG00000232756, CD36, AC005008.2, ENSG00000233491, RPL7P30, ELAPOR2,
TMEM243, CROT, TP53TG1, ENSG00000273623, ENSG00000276185, RUNDC3B, DBF4, SLC25A40, SRI, ZNF804B, STEAP1, STEAP2, STEAP2-AS1, CDK14, AC002456.1, CYP51A1, CYP51A1-AS1, ANKIB1, KRIT1, ENSG00000285953, ENSG00000289027, GATAD1, TMBIM7P, AC007566.1, CDK6,
CDK6-AS1, SAMD9, CALCR, GNG11, SGCE, PEG10, PPP1R9A, PON1, PON2, PDK4, DLX5, ENSG00000284627, CCZ1P1, ENSG00000284707, BHLHA15, RPS3AP26, TMEM130, ARPC1A, ENSG00000284292, LOC105375421, ARPC1B, CYP3A5, CYP3A43, OR2AE1, GJC3,
AC004522.3, LOC105375423, MCM7, AP4M1, TAF6, CNPY4, LAMTOR4, ENSG00000288976, GAL3ST4, STAG3, GPC2, PMS2P1, ENSG00000272752, ENSG00000290682, AC092849.2, NYAP1, AC092849.3, AGFG2, LRCH4, FBXO24, MOSPD3, ACTL6B, GNB2, GIGYF1, POP7,
EPHB4, MUC12-AS1, RN7SKP54, SERPINE1, VGF, LNCPRESS1, ENSG00000232445, MYL10, CUX1, AC005086.2, SH2B2, MIR4285, PRKRIP1, ENSG00000290830, ORAI2, MIR4467, ENSG00000270249, RASA4, LRRC17, FBXL13, ARMC10, NAPEPLD, PMPCB, DNAJC2, PSMC2,
ENSG00000235354, SLC26A5, SLC26A5-AS1, RELN, ENSG00000225329, AC005070.3, PUS7, RINT1, EFCAB10, ENSG00000231167, ATXN7L1, NAMPT, NAMPT-AS1, PRKAR2B, DUS4L, COG5, DUS4L-BCAP29, SLC26A4, IMMP2L, DOCK4, ZNF277, MIR3666, MDFIC, CAV1, ST7-OT4,
ST7-AS1, ENSG00000273596, ENSG00000277583, ENSG00000288635, TSPAN12, CPED1, WNT16, RPL18P4, PTPRZ1, AASS, ENSG00000234418, ASB15-AS1, GRM8, ZNF800, SND1, ENSG00000240790, SND1-IT1, PRRT4, HILPDA, HILPDA-AS1, ENSG00000273184, METTL2B, ENSG00000242588, ENSG00000273270, CALU,
CCDC136, ATP6V1F, FLNC-AS1, TNPO3, TPI1P2, AHCYL2, STRIP2, NRF1, AC078846.1, LOC105375501, ENSG00000290319, CPA4, COPG2, AC234644.2, KLF14, MKLN1-AS, PODXL, ENSG00000236281, LOC101928782, CHCHD3, RNU6-92P, AKR1B10, BPGM, AGBL3, RNF14P4,
ENSG00000290805, NUP205, AC015987.1, RNU6-1272P, KIAA1549, ZC3HAV1L, ZC3HAV1, KLRG2, CLEC2L, KDM7A, KDM7A-DT, RNU1-58P, SLC37A3, DENND2A, ENSG00000285904, ADCK2, TMEM178B, AC004918.4, SSBP1, WEE2-AS1, ENSG00000290605, TRBV5-5, EPHB6, GSTK1, FAM131B,
RN7SKP174, DPY19L4P2, AC006974.2, EZH2, ENSG00000286171, AC073140.2, ZNF786, ZNF425, RN7SL521P, AC073314.1, ZNF777, ZNF767P, KRABD3, ZNF467, SSPOP, ZNF862, ACTR3C, LRRC61, ENSG00000188707, ZNF775, GIMAP2, ENSG00000289052, KCNH2, NOS3, CHPF2,
SMARCD3, RHEB, GALNT11, KMT2C, FABP5P3, LINC01003, PAXIP1, PAXIP1-DT, AC099552.5, AC008060.4, EN2, EN2-DT, CNPY1, AC008060.2, RBM33, RBM33-DT, AC009403.2, SHH, LOC389602, LOC124901789, RNF32, RNF32-DT, LMBR1, NOM1, MNX1,
ENSG00000243479, AC004975.2, DNAJB6, ENSG00000289418, ESYT2, AC004863.1, LINC00689, ENSG00000279852, ERICH1, CLN8, CLN8-AS1, KBTBD11-OT1, ARHGEF10, KBTBD11, KBTBD11-AS1, AC019257.2, MIR7160, ENSG00000289036, ANGPT2, AC018398.1, AF287957.1, AF233439.2, LOC105379224, ENSG00000254367, ENSG00000253887,
PRSS51, RPL17P29, XKR6, TDH-AS1, FDFT1, AC069185.1, ENSG00000290828, DEFB135, FAM86B1, AC145124.1, ZDHHC2, SLC7A2, ENSG00000279271, ENSG00000280453, PDGFRL, MTUS1, MTUS1-DT, PCM1, LOC100128993, AC068880.3, SLC18A1, ATP6V1B2, ENSG00000280215, LOC124901902, NPM2,
DMTN, HR, HRURF, LGI3, ENSG00000254064, SLC39A14, PPP3CC, SORBS3, PDLIM2, ENSG00000248235, C8orf58, CCAR2, AC105046.2, RHOBTB2, RHOBTB2-AS1, LOC254896, ENSG00000284956, TNFRSF10A, TNFRSF10A-DT, CHMP7, R3HCC1, LOXL2, ENTPD4, ENSG00000253390, LOC105379327,
ENSG00000289461, SLC25A37, NKX3-1, STC1, ENSG00000253535, AC107373.2, MIR6876, KCTD9, CDCA2, BNIP3L, TRIM35, PTK2B, CHRNA2, ESCO2, RNU6-1276P, ENSG00000253290, ENSG00000253615, FBXO16, FZD3, AC108449.2, KIF13B, DUSP4, ENSG00000285601, LOC107986935, MIR3148,
LEPROTL1, ENSG00000289334, DCTN6, DCTN6-DT, GSR, PPP2CB, TEX15, NRG1, AC067838.1, POFUT3, MAK16, RNF122, AC124067.1, ZNF703, ENSG00000253181, ENSG00000233170, PLPBP, ADGRA2, BRF2, RAB11FIP1, BAG4, LSM1, AC087362.2, FGFR1, LINC03042,
AC069120.1, PLEKHA2, ADAM9, TM2D2, AC087518.1, GINS4, AC009630.2, ENSG00000271938, ENSG00000289603, POLB, ENSG00000254131, SLC20A2, SMIM19, RNF170, HOOK3, MIR4469, FNTA, POMK, ENSG00000276685, ENSG00000254348, ATP6V1G1P2, ENSG00000215177, ENSG00000253330, CEBPD, PRKDC,
UBE2V2, ENSG00000289275, PCMTD1, ENSG00000228801, AC022034.4, TCEA1, MRPL15, LOC105375840, LYN, CHCHD7, PLAG1, LINC00968, BPNT2, LINC01606, LOC101929488, AC104051.1, LINC01602, UBXN2B, SDCBP, NSMAF, TOX-DT, TOX, CA8, RAB2A, ENSG00000251396,
AC068389.3, AC068389.1, CHD7, AC113143.3, CLVS1, ASPH, MIR4470, TTPA, PDE7A, ENSG00000272192, RRS1, RRS1-DT, MYBL1, VCPIP1, C8orf44-SGK3, ENSG00000245910, ARFGEF1, ARFGEF1-DT, PREX2, C8orf34, C8orf34-AS1, SLCO5A1, SLCO5A1-AS1, LACTB2, XKR9,
ENSG00000285579, EYA1, TRPA1, KCNB2, SBSPON, STAU2, UBE2W, ENSG00000258677, ENSG00000286113, ELOC, LY96, JPH1, MIR2052HG, AC100782.1, CASC9, ZFHX4, PKIA, ZC2HC1A, ENSG00000286675, LINC01607, LOC101927040, LOC124901966, TPD52, ENSG00000276418, ZNF704,
AC012533.1, LOC105375924, ENSG00000290914, SLC10A5, RALYL, E2F5, AC011773.1, ENSG00000260493, CA13, ENSG00000258256, CA2, ENSG00000253549, WWP1, WWP1-AS1, CPNE3, RMDN1, ENSG00000253553, RIPK2, PARAIL, DECR1, RNA5SP273, TMEM64, LOC124906712, NECAB1, OTUD6B,
OTUD6B-AS1, MIR4661, RUNX1T1, FLJ46284, CIBAR1-DT, RBM12B, RBM12B-DT, TMEM67, PDP1, MIR378D2HG, RPL34P18, CDH17, GEM, VIRMA, VIRMA-DT, AC068189.1, UQCRB, UQCRB-AS1, CPQ, MTDH, AP002982.2, POP1, RIDA, NIPAL2, KCNS2,
SPAG1, ENSG00000253666, ANKRD46, SNX31, SLEAR, ENSG00000253395, AP003469.3, ZNF706, AP001330.1, UBR5, ENSG00000253633, KLF10, ENSG00000250684, RPL5P24, ENSG00000253477, LRP12, ENSG00000253228, AC021237.1, PKHD1L1, SYBU, ENSG00000248050, AC027451.1, ENSG00000253434, CSMD3, LINC00536,
EIF3H, UTP23, MED30, TNFRSF11B, MAL2, DEPTOR, ENSG00000245330, MTBP, MRPL13, SNTB1-AS2, SNTB1, ENSG00000272502, HAS2-AS1, ENSG00000253819, AC068228.3, SACK1A, ENSG00000253258, ENSG00000243498, C8orf76, ATAD2, NTAQ1, FBXO32, AC135166.1, ANXA13, FAM91A1,
LOC101927588, RNF139, RNF139-DT, MTSS1, ENSG00000253111, LINC02964, LRATD2, GSDMC, AF228727.1, TMEM71, PHF20L1, ENSG00000225259, ENSG00000283197, ENSG00000289906, AC133634.1, LOC101927822, ZFAT-AS1, ENSG00000276140, ENSG00000277732, MIR30B, AC083843.2, ENSG00000289405, KHDRBS3, AC040914.1, KCNK9,
LOC105375781, AC107375.1, ENSG00000280326, PTK2, PTP4A3, ASTILCS, LINC00051, TSNARE1, AC134682.1, ARC, AP006547.1, JRK, AC108002.1, SLURP2, LYNX1, LYNX1-SLURP2, LY6E, ZFP41, ENSG00000264668, TOP1MT, RHPN1, RHPN1-AS1, GSDMD, LOC100310756, NAPRT,
ENSG00000279605, EEF1D, TIGD5, PYCR3, GFUS, ZNF623, ENSG00000181135, ENSG00000181097, MAPK15, SACK1H, IQANK1, MIR4664, ENSG00000254973, EPPK1, OPLAH, EXOSC4, AC109322.1, ENSG00000290230, GPAA1, CYC1, SHARPIN, MAF1, MROH1, MIR7112, HSF1,
BOP1, CATSPERQ, ENSG00000271698, ADCK5, AC084125.1, TMEM276-ZFTRAF1, GPT, ZNF251, ZNF34, RPL8, MIR6850, ZNF517, AF235103.3, ZNF16, ZNF252P-AS1, ZNF252P, DDX11L5, AL449043.1, ZNG1A, DOCK8, DOCK8-AS1, KANK1, LOC124902108, KANK1-AS1, DMRT3,
DMRT2, RN7SL592P, VLDLR, VLDLR-AS1, ENSG00000227835, LINC01231, ENSG00000232104, AL137071.1, GLIS3-AS1, CDC37L1, CDC37L1-DT, AK3, AL353151.2, RLN2, PLGRKT, PDCD1LG2, BRD10, MIR4665, UHRF2, GLDC, MAHAC, DMAC1, AL355672.1, LURAP1L, LURAP1L-AS1,
ENSG00000214121, LOC100130801, NFIB, RNU6-559P, SNAPC3, ENSG00000236857, PLIN2, DENND4C, ACER2, AL391834.3, ENSG00000231909, AL591222.1, MLLT3, FOCAD, FOCAD-AS1, IFNW1, KLHL9, IFNA2, MIR31HG, AL157937.1, DMRTA1, TUSC1, AL356133.2, IFT74-AS1, LRRC19,
LINGO2, AL162388.2, AL589642.2, DNAJA1, SMU1, B4GALT1, B4GALT1-AS1, CHMP5, BAG1, NFX1, AQP7, SUGT1P1, ANKRD18B, ENSG00000231991, PTENP1, PTENP1-AS, AL356489.1, PRSS3, DCAF12, UBAP1, MYORG, SPMIP6, ENHO, RPP25L, DCTN3,
ARID3C, SIGMAR1, IL11RA, LOC730098, AL162231.2, ENSG00000261215, CCL19, ENSG00000288583, SPATA31G1, FANCG, PIGO, PIGO-AS1, RUSC2, ENSG00000288586, CCDC107, RMRP, ARHGEF39, CREB3, TLN1, MIR6853, AL133410.2, AL133410.1, SPAAR, AL450267.1, ZCCHC7,
LOC105376034, FRMPD1, TRMT10B, SHB, ENSG00000291061, FRG1HP, PGM5P2, LOC105376060, ENSG00000184523, AL512625.2, ZNG1E, ENSG00000276386, PGM5, PIP5K1B, TJP2, CFAP95, CFAP95-DT, MAMDC2, TRPM3, CEMIP2, LOC101927234, TMC1, CYP1D1P, C9orf40, ENSG00000203321,
CARNMT1, OSTF1, RFK, H3P32, GCNT1, PCA3, PRUNE2, VPS13A, VPS13A-AS1, GNA14-AS1, ENSG00000237072, RPS6P12, AL499602.1, FRMD3, IDNK, GKAP1, LOC124900638, SLC28A3-AS1, SLC28A3, NTRK2, AGTPBP1, AL353743.2, KIF27P2, GOLM1, ISCA1,
TUT7, LINC02834, GAS1, GAS1RR, LOC105376127, ENSG00000287750, SEMA4D, ENSG00000278382, LINC01508, AL158071.4, ENSG00000289123, NFIL3, PAICSP2, ROR2, ENSG00000290645, IARS1, IPPK, BICD2, ANKRD19P, LOC101929748, ENSG00000288271, FGD3, CARD19, LOC101927993, ENSG00000289031,
PHF2, MIR548AU, BARX1, BARX1-DT, PTPDC1, ZNF169, LINC02603, MIR6081, MIR23B, MIR3074, MIR27B, MIR24-1, ENSG00000158169, AL161729.1, AL354861.3, HSD17B3-AS1, ZNF782, SLC71A3P, AL590705.1, ENSG00000254483, SUGT1P4-STRA6LP, CCDC180, TDRD7, AL512590.3, TRMO,
AL499604.1, ANP32B, NANS, ANKS6, GALNT12, LOC124902229, AL359710.1, ERP44, INVS, ZNF189, MRPL50, PGAP4, OR13C1P, ENSG00000290765, NIPSNAP3A, NIPSNAP3B, FKTN, FKTN-AS1, TMEM38B, ENSG00000289987, TMEM245, EPB41L4B, PALM2AKAP2, TXN, LPAR1,
ZNF483, GNG10, RNU6-1013P, KIAA1958, ENSG00000230185, SNX30-DT, PRPF4, CDC26, WDR31, HDHD3, ALAD, POLE3, C9orf43, ZNF618, DELEC1, PAPPA, TLR4, ENSG00000285082, CDK5RAP2, MEGF9, FBXW2, B3GALT9, TRAF1, RAB14, STOM,
LOC102723324, TTLL11, LHX6, PTGS1, AL359636.1, AL359636.2, STRBP, LHX2, NEK6, PSMB7, ENSG00000236643, RPL35, MVB12B, ZBTB34, SLC2A8, RPL12, TTC16, PTRH1, TOR2A, CDK9, MIR3960, MIR2861, RNA5SP296, PIP5KL1, DPM2,
EEIG1, PTGES2, PTGES2-DT, LCN2, BBLN, CIZ1, DNM1, GOLGA2, SWI5, TRUB2, COQ4, SLC27A4, ODF2, SET, ENSG00000234705, PKN3, TBC1D13, KYAT1, NUP188, DOLK, AL592211.1, MIGA2, DOLPP1, AL592211.2, IER5L,
ENSG00000226355, AL353803.4, TOR1B, TOR1A, ENSG00000288956, FNBP1, EXOSC2, ABL1, LAMC3, PRRC2B, POMT1, UCK1, TTF1, MIR6877, MED22, SURF1, SURF2, SLC2A6, ADAMTSL2, BRD3OS, WDR5, ENSG00000273249, LINC02907, PPP1R26, MRPS2,
PIERCE1, CAMSAP1, TMEM250, QSOX2, CR392000.2, SNAPC4, PMPCA, ENTR1, INPP5E, SEC16A, C9orf163, NOTCH1, MIR4673, LINC01451, EGFL7, AGPAT2, LCN8, TMEM141, ENSG00000272896, AJM1, PHPT1, EDF1, PTGDS, ENSG00000284341, ENSG00000148362,
ABCA2, FUT7, UAP1L1, DPP7, LRRC26, TPRN, RNF229, STPG3-AS1, TOR4A, DPH7, ARRDC1, ENSG00000283411, EHMT1, ARRDC1-AS1, ENSG00000255585, CACNA1B, CACNA1B-AS2, ENSG00000290588, MT-ND5, MT-TH, MT-TS2, MT-TL2, MT-TT, MT-TP, PLCXD1,
AL672277.1, IL3RA, ENSG00000236017, AKAP17A, CD99P1, MIR6089, LINC03112, ARSL, ARSF, PRKX, WWC3, CLCN4, RNU6-800P, MID1, HCCS, HCCS-DT, MSL3, TMSB4X, RAB9A, TRAPPC2, OFD1, GPM6B, GEMIN8, MOSPD2, FANCB,
ASB9, ACE2, CA5B, ZRSR2, AP1S2, ENSG00000289237, TXLNG, REPS2, SCML1, SCML2, PPEF1, PHKA2, ENSG00000286724, ADGRG2, MAP3K15, SH3KBP1, BCLAF3, EIF1AX-AS1, EIF1AX, RPS6KA3, CNKSR2, LOC124905258, PRDX4, SAT1, SAT1-DT,
LOC127933115, ZFX, ZFX-AS1, PDK3, ENSG00000223391, RDXP3, TAB3, DMD, ENSG00000233928, AL591378.1, AL592043.1, SYTL5, LOC124905176, RPGR, TSPAN7, RNU7-7P, AL592164.2, ENSG00000289122, MPC1L, AC092473.2, ENSG00000223714, DDX3X, GPR34, CASK, FUNDC1,
KDM6A, ENSG00000231566, KRABD4, ZNF674-AS1, ZNF674, CHST7, SLC9A7, RP2, NDUFB11, RBM10, UBA1, CDK16, ZNF41, ARAF, ENSG00000289890, TIMP1, SYN1, CFP, ENSG00000283743, ELK1, UXT, UXT-AS1, ENSG00000188459, ZNF182, SPACA5,
SLC38A5, FTSJ1, PORCN, PORCN-DT, EBP, ENSG00000286268, WDR13, SUV39H1, GLOD5, PQBP1, TIMM17B, PIM2, CCDC120, ENSG00000280116, ENSG00000289245, MAGIX, PLP2, PRICKLE3, SYP, PPP1R3F, ENSG00000286181, ENSG00000290184, USP27X-DT, USP27X, CLCN5,
CCNB3, SHROOM4, FAM156A, GPR173, TSPYL2, KANTR, AL591212.1, SMC1A, RIBC1, PHF8, ITIH6, MAGED2, VCF2, MAGEH1, MIR4536-2, MIR4536-1, USP51, ENSG00000288739, ENSG00000227486, NBDY, SPIN2B, AL022157.1, ZXDB, AMER1, AL356317.2,
MTMR8, ZC3H12B, ZC4H2, MSN, AL034397.2, MIR223HG, NALF2, EDA, IGBP1, GDPD2, DLG3, DLG3-AS1, IL2RG, ENSG00000285171, GJB1, ZMYM3, NONO, ITGB1BP2, TAF1, INGX, CITED1, HDAC8, ENSG00000285547, FTX, RLIM,
UPRT, MIR325HG, ATRX, COX7B, PGK1, ATP7A, ENSG00000248503, RPS6KA6, ZNF711, SATL1, KLHL4, DIAPH2, DIAPH2-AS1, SYTL4, NOX1, XKRX, TRMT2B, BTK, RPL36A, RPL36A-HNRNPH2, ARMCX6, BEX5, GPRASP2, GPRASP3, ENSG00000223546,
BEX1, TCEAL8, BEX2, TCEAL9, BEX3, TCEAL4, TCEAL1, MORF4L2, ENSG00000231154, RAB9B, ENSG00000288597, RBM41, DNAAF6, NUP62CL, ENSG00000204053, PRPS1, ENSG00000289923, NCBP2L, IRS4, ENSG00000237863, NXT2, TMEM164, AMMECR1, PAK3, PLS3,
PLS3-AS1, DANT2, SLC25A43, NKRF, ENSG00000289864, SEPTIN6, ENSG00000279601, SOWAHD, UPF3B, ZBTB33, LAMP2, MCTS1, C1GALT1C1, THOC2, MEMO1P4, SMARCA1, OCRL, LOC105373334, UTP14A, BCORL1, AIFM1, AL139234.1, ZNF280C, ENSG00000225046, SLC25A14,
IGSF1, LOC124905218, ENSG00000228089, STK26, MBNL3, HS6ST2, GPC3, PHF6, HPRT1, PABIR2, RTL8C, RTL8A, ZNF75D, SMIM10L2A, FHL1, MAP7D3, HTATSF1, ARHGEF6, ATP11C, FMR1, FMR1-AS1, ENSG00000274086, IDS, MTM1, CD99L2,
HMGB3, NSDHL, CETN2, LOC124905237, ENSG00000063587, TREX2, HAUS7, ENSG00000260081, CCNQ, BCAP31, PLXNB3, SRPK3, ARHGAP4, NAA10, IRAK1, MIR718, MECP2, TKTL1, TEX28, FLNA, AC245140.3, EMD, TAFAZZIN, ATP6AP1, ATP6AP1-DT,
PLXNA3, LAGE3, SLC10A3, FAM3A, G6PD, GAB3, MPP1, CMC4, BRCC3, MTCP1, RAB39B, CLIC2, ZFY, LINC00278, ENSG00000233070, TBL1Y, TMSB4Y, ENSG00000290853, KDM5D, KDM5D-DT, EIF1AY, TTTY10
